Organism: Homo sapiens
Source: Enrichr library Rare Diseases AutoRIF ARCHS4 Predictions
Set type: genes associated with a disease
Resource: https://amp.pharm.mssm.edu/geneshot/

Genes (200):
ABCD1 AC013461.1 ACTN1 ACTN4 ADAM9 ANO6 ANXA11 ANXA6 ARHGAP31 ARHGEF11 ATP2A2 C1R C1S CAPN2 CAPNS1 CAST CAV1 CAVIN1 CD151 CD81 CDC42BPB CEBPB CENPB CHMP4B CHPF2
CLIC4 COL6A1 COL6A2 COPZ2 CRTAP CTSD CTSZ CUEDC1 CYFIP1 DAPK3 DCAF6 DDR2 DLST DNASE1L1 ECE1 EFEMP2 EHBP1L1 EHD2 EMILIN1 ENG EPAS1 ESRRA FAM20C FBN1 FLII
FLNA FOSL2 FURIN FYCO1 GAA GAS6 GNAI2 GNS GPC1 GRINA GRN GSN H6PD HDLBP HEG1 HTRA1 IGFBP4 IL13RA1 INF2 INPPL1 ISY1-RAB43 ITGB1 ITGB5 JPH2 KANK2
KIF13A KIF1C KLF9 LAMB2 LAMC1 LAMP1 LASP1 LGALS1 LMNA LMO7 LRP1 LRP10 LTBP2 MAP4 MAP7D1 MAPKAPK2 MFN2 MGAT1 MGAT4B MINK1 MMP14 MPRIP MRC2 MVP MXRA8
MYH9 MYO18A MYO1C MYO9B MYOF MYPN NACC2 NAGLU NDST1 NEK7 NFE2L1 NIBAN2 NUCB1 OBSCN OGDH OGFR OPTN OSMR PACSIN3 PARVA PDE4DIP PDGFRB PGM1 PLEKHM2 PLEKHO2
PLOD1 PLXNB2 PLXND1 PNPLA6 PPARD PPP1R12C PPP1R3C PRKACA PSAP PVR PXDC1 PXN RAB11FIP5 RAB35 RAB5C RAPGEF1 RCN3 RHOC RHOQ RNH1 RPS6KA2 RRAS RRBP1 RXRA SAMD4A
SBNO2 SDF4 SEC61A1 SETD7 SH3BP5L SH3PXD2A SHISA4 SIRPA SLC12A4 SLC16A3 SLC38A10 SLC39A13 SLC39A7 SMTN SNX33 SPSB1 SQSTM1 SVIL SYNPO SZRD1 TAOK2 TBC1D2B TFE3 TGFBR2 TGOLN2
TIMP2 TLN1 TMBIM1 TMEM127 TNFRSF1A TNS1 TNS2 TNS3 TOM1 TPCN1 TPD52L2 TPM2 TPM4 TRAM2 TRIM8 TRIP10 TSPAN4 WDR1 WDR81 ZBTB47 ZCCHC24 ZDHHC5 ZDHHC7 ZNF865 ZYX

Gene set: Dysferlinopathy
